TRAPPC10
Homo sapiens, miEAA, NPInter mature

microRNAs (15):
hsa-miR-570-3p hsa-miR-362-3p hsa-miR-3154 hsa-miR-193b-3p hsa-miR-4302 hsa-miR-19b-1-5p hsa-miR-615-3p hsa-miR-3118 hsa-miR-892b hsa-miR-936 hsa-miR-124-3p hsa-miR-613 hsa-miR-134-5p hsa-miR-493-3p hsa-miR-4304
